Organism: Gallus gallus
Source: miEAA, miRBase Seed family mature

microRNAs (1):
- gga-miR-210b-5p

microRNA set: UAGCCGC
